# G protein-coupled receptor homodimeric complex

Organism: Mus musculus
Source: Gene Ontology annotations
Aspect: cellular component
Evidence codes: IEA electronic annotation; ISO sequence orthology

A protein complex that contains two G protein-coupled receptors (GPCRs) of the same subtype. Formation of a GPCR homodimer may be important for the transport of newly formed receptors to the cell surface, and the function of the receptor.

Genes annotated directly (1):
- Grm1 (glutamate receptor, metabotropic 1): part of, IEA; ISO

Identifier: GO:0038038
Synonyms: G-protein coupled receptor homodimer; G-protein coupled receptor homodimeric complex; GPCR homodimer
Parent terms: is a G protein-coupled receptor dimeric complex
